histamine receptor activity
Macaca mulatta, Gene Ontology annotations

Combining with histamine to initiate a change in cell activity. Histamine is a physiologically active amine, found in plant and animal tissue and released from mast cells as part of an allergic reaction in humans.

Identifier: GO:0004969
Parent terms: is a G protein-coupled amine receptor activity
Aspect: molecular function
Evidence codes: IBA biological aspect of ancestor; IEA electronic annotation

Genes annotated directly (5):
- HRH1 (histamine receptor H1): enables, IBA; IEA
- HRH2 (histamine receptor H2): enables, IBA; IEA
- HRH3 (histamine receptor H3): enables, IEA; IBA
- HRH4 (histamine receptor H4): enables, IBA; IEA
- ZNF219 (zinc finger protein 219): enables, IEA
